PD228988
Homo sapiens, Probes & Drugs

Targets (5):
- KMT2A (lysine methyltransferase 2A): biochemical pActivity 4.4
- MEN1 (menin 1): biochemical pActivity 4.4
- NPC1 (NPC intracellular cholesterol transporter 1): biochemical pActivity 6.5
- RAB9A (RAB9A, member RAS oncogene family): biochemical pActivity 7.05
- RORC (RAR related orphan receptor C): biochemical pActivity 5.52
